# Bone U2-OS BTO:0001938 CYTO BioRep2 heavy

Organism: Homo sapiens
Source: Enrichr library ProteomicsDB 2020
Set type: proteins with high abundance in a cell line or tissue by mass spectrometry
Resource: https://www.proteomicsdb.org/

Genes (209):
FKBP1A, BOLA1, C11orf68, POLR2M, RPS16, ACP1, POTEF, ACBD7, BAX, PPP1R14B, RPS20, CRYAB, NSFL1C, ZBTB2, RPS21, NDEL1, RPS14, FCER1G, TTC9C, HSPB8, RPL23, RPL8, UBE2B, PFN1, SFN,
NACA, DYNLT1, S100A2, CSTB, CTNNBIP1, TP53I3, MAGEC1, PDRG1, CHAC2, MAP1A, PPIL1, ELOC, EPC1, MYL6, RPL7, C15orf40, LDHB, RPL23A, RPS23, RPS13, PCNP, CSPP1, RPL18, ARHGEF17, LASP1,
TUSC2, ARHGDIA, STARD13, TBCA, PHF12, RPL38, AHDC1, PSMG3, LRRC20, SRXN1, ATOX1, TBX3, RPL27, BAG3, PHF21A, FAM114A1, RBP1, LYST, NME1, IMPDH2, FAU, PPP1R11, BLVRB, NNMT, KLC2,
TWF1, VARS1, HINT1, PEA15, POLI, CHORDC1, RPLP2, EPRS1, TRERF1, PFDN5, CCT6B, FBXO11, RANBP1, RPS19, DBI, SNX14, PFN2, PKM, RPL29, CBFA2T2, EVI5, PPIA, PGAM1, TOM1, EEF1D,
PDCD5, AMPD2, PALLD, CDK1, PDLIM4, FLCN, ABL2, SREBF2, GTF2IRD1, RPS27L, PYCR3, TTC21B, DUSP3, ARHGAP39, USP40, SAMD4A, CETN2, PFDN1, RPL10A, ITGB8, TAGLN2, CRADD, PRDX1, EIF5A2, RABIF,
MANSC1, RPS29, CAPNS1, FLNC, SENP6, RPL24, TNRC18, REST, PMM1, TPCN1, COMMD5, IL18, TNRC6C, ADAT1, BARD1, TPM3, RPL35, BCOR, ELOB, RPL17, ABHD14B, CKS1B, PITPNB, CTPS1, ADISSP,
PPP1R13L, NEDD8, RPS15, GLO1, LATS1, DAP, MAGEA1, AIMP1, RPL19, RPS15A, PPP1R14C, CASZ1, PTS, PLIN3, SIK2, MDH1, MAPRE1, RPL22, RPS25, BTF3L4, BOLA2B, TUBB, PAFAH1B3, PTRHD1, RPS28,
C14orf119, PLXNA2, NUDT1, PFDN4, CARHSP1, MIF, LMTK2, RPS18, PSMD11, KDM6A, XYLB, MYL6B, MED18, CYRIA, TCP11L1, GSTO1, CDV3, RPL21, RPL15, MAGEB2, MAPK1, NDRG3, RPL7A, PCBD1, SERBP1,
SUB1, PFDN2, FAAP100, CKS2, UBA52, UBE2K, CLIC1, RGL2, CALB2
